Organism: Homo sapiens
Source: Enrichr library Jensen COMPARTMENTS
Set type: proteins located in a subcellular compartment
Resource: http://compartments.jensenlab.org/

Genes (134):
- ACD (ACD shelterin complex subunit and telomerase recruitment factor)
- APEX1 (apurinic/apyrimidinic endodeoxyribonuclease 1)
- ATRX (ATRX chromatin remodeler)
- BRCA2 (BRCA2 DNA repair associated)
- CBX1 (chromobox 1)
- CBX3 (chromobox 3)
- CBX5 (chromobox 5)
- CDC73 (cell division cycle 73)
- CDK1 (cyclin dependent kinase 1)
- CDK2 (cyclin dependent kinase 2)
- CNOT12 (CCR4-NOT transcription complex subunit 12)
- CTC1 (CST telomere replication complex component 1)
- DCLRE1A (DNA cross-link repair 1A)
- DCLRE1B (DNA cross-link repair 1B)
- DCLRE1C (DNA cross-link repair 1C)
- DDB1 (damage specific DNA binding protein 1)
- DHX36 (DEAH-box helicase 36)
- DMC1 (DNA meiotic recombinase 1)
- DNA2 (DNA replication helicase/nuclease 2)
- DOT1L (DOT1 like histone lysine methyltransferase)
- DPY30 (dpy-30 histone methyltransferase complex regulatory subunit)
- DYDC1 (DPY30 domain containing 1)
- DYDC2 (DPY30 domain containing 2)
- EID3 (EP300 interacting inhibitor of differentiation 3)
- ERCC1 (ERCC excision repair 1, endonuclease non-catalytic subunit)
- ERCC4 (ERCC excision repair 4, endonuclease catalytic subunit)
- FEN1 (flap structure-specific endonuclease 1)
- GAR1 (GAR1 ribonucleoprotein)
- H2AC1 (H2A clustered histone 1)
- H2BC1 (H2B clustered histone 1)
- H2BC3 (H2B clustered histone 3)
- H3-3A (H3.3 histone A)
- H3-3B (H3.3 histone B)
- H3C1 (H3 clustered histone 1)
- H3C10 (H3 clustered histone 10)
- H3C11 (H3 clustered histone 11)
- H3C12 (H3 clustered histone 12)
- H3C2 (H3 clustered histone 2)
- H3C3 (H3 clustered histone 3)
- H3C4 (H3 clustered histone 4)
- H3C6 (H3 clustered histone 6)
- H3C7 (H3 clustered histone 7)
- H3C8 (H3 clustered histone 8)
- H4C1 (H4 clustered histone 1)
- H4C11 (H4 clustered histone 11)
- H4C12 (H4 clustered histone 12)
- H4C13 (H4 clustered histone 13)
- H4C14 (H4 clustered histone 14)
- H4C15 (H4 clustered histone 15)
- H4C16 (H4 histone 16)
- H4C2 (H4 clustered histone 2)
- H4C3 (H4 clustered histone 3)
- H4C4 (H4 clustered histone 4)
- H4C5 (H4 clustered histone 5)
- H4C6 (H4 clustered histone 6)
- H4C8 (H4 clustered histone 8)
- H4C9 (H4 clustered histone 9)
- HAT1 (histone acetyltransferase 1)
- HMBOX1 (homeobox containing 1)
- KASH5 (KASH domain containing 5)
- KDM1A (lysine demethylase 1A)
- LIG4 (DNA ligase 4)
- LRWD1 (leucine rich repeats and WD repeat domain containing 1)
- MACROH2A1 (macroH2A.1 histone)
- MACROH2A2 (macroH2A.2 histone)
- MAJIN (membrane anchored junction protein)
- MCM2 (minichromosome maintenance complex component 2)
- MCM3 (minichromosome maintenance complex component 3)
- MCM4 (minichromosome maintenance complex component 4)
- MCM5 (minichromosome maintenance complex component 5)
- MCM6 (minichromosome maintenance complex component 6)
- MCM7 (minichromosome maintenance complex component 7)
- MEN1 (menin 1)
- MRE11 (MRE11 double strand break repair nuclease)
- MSH2 (mutS homolog 2)
- NABP1 (nucleic acid binding protein 1)
- NABP2 (nucleic acid binding protein 2)
- NAT10 (N-acetyltransferase 10)
- NBN (nibrin)
- NHP2 (NHP2 ribonucleoprotein)
- NSMCE1 (NSE1 component of SMC5/6 complex)
- NSMCE2 (NSE2 SUMO ligase component of SMC5/6 complex)
- NSMCE3 (NSE3 component of SMC5/6 complex)
- NSMCE4A (NSE4A component of SMC5/6 complex)
- ORC2 (origin recognition complex subunit 2)
- ORC3 (origin recognition complex subunit 3)
- ORC4 (origin recognition complex subunit 4)
- ORC5 (origin recognition complex subunit 5)
- PARP1 (poly(ADP-ribose) polymerase 1)
- PCNA (proliferating cell nuclear antigen)
- PIF1 (PIF1 5'-to-3' DNA helicase)
- PINX1 (PIN2 (TERF1) interacting telomerase inhibitor 1)
- PML (PML nuclear body scaffold)
- POT1 (protection of telomeres 1)
- PRKDC (protein kinase, DNA-activated, catalytic subunit)
- PTGES3 (prostaglandin E synthase 3)
- PURA (purine rich element binding protein A)
- RAD50 (RAD50 double strand break repair protein)
- RAD51 (RAD51 recombinase)
- RAD51D (RAD51 paralog D)
- RIF1 (replication timing regulatory factor 1)
- RNF8 (ring finger protein 8)
- RPA1 (replication protein A1)
- RPA2 (replication protein A2)
- SETX (senataxin)
- SIRT2 (sirtuin 2)
- SIRT6 (sirtuin 6)
- SMC5 (structural maintenance of chromosomes 5)
- SMC6 (structural maintenance of chromosomes 6)
- SMG6 (SMG6 nonsense mediated mRNA decay factor)
- SP100 (SP100 nuclear body protein)
- SPO11 (SPO11 initiator of meiotic double strand breaks)
- SSB (small RNA binding exonuclease protection factor La)
- STN1 (STN1 subunit of CST complex)
- SUN2 (Sad1 and UNC84 domain containing 2)
- TELO2 (telomere maintenance 2)
- TEN1 (TEN1 subunit of CST complex)
- TEP1 (telomerase associated protein 1)
- TERB1 (telomere repeat binding bouquet formation protein 1)
- TERB2 (telomere repeat binding bouquet formation protein 2)
- TERF1 (telomeric repeat binding factor 1)
- TERF2 (telomeric repeat binding factor 2)
- TERF2IP (TERF2 interacting protein)
- TERT (telomerase reverse transcriptase)
- TFIP11 (tuftelin interacting protein 11)
- TINF2 (TERF1 interacting nuclear factor 2)
- TNKS (tankyrase)
- TNKS2 (tankyrase 2)
- UPF1 (UPF1 RNA helicase and ATPase)
- WRN (WRN RecQ like helicase)
- XRCC3 (X-ray repair cross complementing 3)
- XRCC5 (X-ray repair cross complementing 5)
- XRCC6 (X-ray repair cross complementing 6)
- ZSCAN4 (zinc finger and SCAN domain containing 4)

Gene list: chromosome, telomeric region
